GO term: regulation of fungal-type cell wall organization
Species: Candidozyma auris
Database: Gene Ontology annotations
Description: Any process that modulates the rate, frequency or extent of the formation, arrangement of constituent parts, or disassembly of the fungal-type cell wall.
Identifier: GO:0060237
Synonyms: regulation of fungal-type cell wall organisation
Parent terms: is a regulation of cellular component organization; is a regulation of cell wall organization or biogenesis
Regulates: regulates fungal-type cell wall organization
Aspect: biological process
Evidence codes: IEA electronic annotation

Genes annotated directly (1):
- B9J08_004624: acts upstream of or within, IEA
